Organism: Danio rerio
Source: FishEnrichr library Phenotype GeneRIF
Set type: genes linked to the term through PubMed papers that mention both

Genes (11):
- 192346
- fbln7 (fibulin 7)
- fras1 (Fraser extracellular matrix complex subunit 1)
- gcm2 (GCM transcription factor 2)
- gpc4 (glypican 4)
- gpr84 (G protein-coupled receptor 84)
- itga8 (integrin subunit alpha 8)
- nkx2-5 (NK2 homeobox 5)
- pth1a (parathyroid hormone 1a)
- tmem87b (transmembrane protein 87B)
- wnt5b (wingless-type MMTV integration site family, member 5b)

Gene set: pharyngeal arch 2
